Organism: Homo sapiens
Source: MSigDB 2026.2.Hs, GO biological process

Members (8):
- SLC1A2 (solute carrier family 1 member 2)
- SLC1A5 (solute carrier family 1 member 5)
- NR1H4 (nuclear receptor subfamily 1 group H member 4)
- KCTD7 (potassium channel tetramerization domain containing 7)
- SLC1A4 (solute carrier family 1 member 4)
- ACACB (acetyl-CoA carboxylase beta)
- GLS (glutaminase)
- NAGS (N-acetylglutamate synthase)

Gene list: GOBP_INTRACELLULAR_GLUTAMATE_HOMEOSTASIS
intracellular glutamate homeostasis
Exact source: GO:0090461
